Organism: Homo sapiens
Source: Harmonizome dataset GeneRIF Biological Term Annotations
Set type: biological term
Association: gene-biological term associations from literature-supported statements describing functions of genes
Measurement: association by literature curation

Genes (1379):
TNFRSF6B CORO1A MTA1 NOD2 CSF1R SCD ILK NPPC PML MAP3K14 BCL2L11 ATF6 NOG HDAC4 HES5 PLA2G7 NFAM1 LHCGR SH2D1A ARHGAP26 TSC22D1 MDFIC MAPKAPK2 PRKD3 DGKE
HABP2 LYPD6 TNFRSF10B MIR203A COL1A1 AURKB IKBKB STRN PIK3R1 VWF BMP4 LEP PAX4 NR0B2 AFAP1L2 HSP90AA1 FBXW7 TRAF6 MIR34C RHOC DOCK7 PTPN1 SSTR4 H2AX VPS53
CLSPN LAT2 SNF8 CCNE2 ING4 REG4 AGTR1 BCL3 APOA1 NEO1 TAP1 BCL11B RASD1 SELPLG MECOM FLT4 VEGFA MIR126 RIPK3 GDF15 TRPM7 RAPH1 RNF186 SDC1 BID
EPB41 CASP2 SGMS1 PRKCZ LCN2 PIK3C2A BTLA ARHGEF25 IDE RALGPS1 NKX2-1 AGRP CRK RAB1A HOXA9 SPI1 ADAMTS4 MMP16 RHOG KDM5B RHOD TRPC1 TRIM21 FCRL5 RIF1
ROCK1 MAP3K7 RRM2 FOXE1 ACVR1 ARHGEF4 TNFRSF25 CCR6 GSK3B SBNO2 PLAU GLS2 DUOX2 TP53BP2 TNFRSF21 DDR2 FUT4 ATF3 SHC1 CTNNB1 CEBPD GLI2 MCC TNFSF10 PIK3R2
IL7 ATP8B1 CCR4 BAIAP2 TOP1 PTPN2 SLC8A3 MAZ ZFP36 PDLIM7 PTPRC CMTM2 KNG1 CNOT1 TIAM1 LDLR CDC42BPA TNFRSF12A HNRNPUL2 YY1 SSX2 STAB2 MAPK14 NR1H3 MYC
ZFYVE9 APPL1 MIR146B SYNGAP1 F2R RFC1 KCTD11 MIRLET7G TNFSF11 SLC11A2 E2F1 MIR34B SH3GL2 HEY1 CYLD ARL8B STAR PPP1R15A IGF1 ALOX15 PPP3CA HYAL3 UBR1 KLF6 SMPD3
STC1 AXIN1 SMARCA4 DAAM1 RAF1 TLR5 IFT57 CYBB MAN1A1 CASR VAV2 CSF2 HMOX1 MIR199A1 NUP98 UBASH3B GPSM1 SFRP1 ID3 SECISBP2 FES ENAH STRADA EP400 TWIST1
TLR3 BIRC2 HLX MIR494 NISCH IL2RA JAK2 BCAR1 TLR2 PDGFB PRKAA1 PCBP2 HSH2D CD34 ATP6V0D1 PARD3 MIR16-1 TOPBP1 PSEN1 ARHGEF10L ZNF268 ZDHHC8 DICER1 GTF2H4 TRPV5
ARF6 PRKCB IRF5 HBE1 CCL2 PECAM1 CBL DCLK1 CASP3 GCM1 PITX1 LAT BAD MUC16 HAVCR2 PIDD1 NR3C1 MSH2 PRKCQ CCR7 DUSP2 ABCB1 S100B DEPTOR ALOX5
PARK7 SOX17 CMA1 MSH3 CMTM1 EIF2AK2 CIT CHRNA6 VHL HCLS1 IL1B AGAP2 MIR26A1 AGT YAP1 NEIL1 CTCF HYAL1 IL4 BNIP1 TOB1 TNFRSF14 BUB1B SOD2 STIM1
TERT STK26 NRAS GP6 RARB CXCL8 WASF3 CDK2 CHEK1 DRD1 BAK1 AURKA ID2 PSCA FGFR1 IRS2 LRP1 GNAS ZIC3 SOST MIR145 CAB39 DDX6 ACLY IAPP
FANCA NFATC1 LEF1 PTPN6 MUC4 TGFBR2 MTDH IL15 LGR5 M6PR AKAP13 L1TD1 ICAM1 AR BMX FZD7 CHI3L1 LGALS3 AKR1B1 ADORA2A RBFOX2 EDN1 GJB2 EWSR1 AKT1
EIF2AK4 SLC12A4 HTR1A SS18 NOS2 ADCY7 EIF4B DUSP14 MAPK9 DCLRE1C VEGFC TLX3 PPP1CA OSCAR MYB ITGA3 GRIK1 IFI16 FOXA2 PAK4 PLEKHG6 GRM1 IFNA1 P2RY11 CCND1
SMAD4 ECE1 HTT FOLH1 BTRC IL12RB1 GNB1 MIR200A IGFBP5 NR2C2 TCF7 ARG1 SDC4 SLC13A3 MYOG TFAP2A PRKAB1 CLOCK CLEC1B LTF SEMA3E DUSP5 PRKCE SLC2A1 POU2F2
ID1 CREB1 SGCE CHRNB3 GABPA APP RRAD CCR3 IFNL3 IGFBP7 MAPK3 BACE2 ADAMTS5 STAT3 TMSB4X GIPR LAMP1 AXIN2 GNA15 PRKN PROX1 RALGDS CTNNBIP1 HPSE MAP2K1
FASLG TYROBP CFTR DLC1 PRKACG MAP1A NF1 CHUK GDNF RAB5A SKAP2 SUMO3 PLAAT4 CRKL F2RL3 STK11 RAPGEF3 SFTPD INPP5D MYOC NFE2L2 MMP2 HMGA2 BBC3 KAT7
ING1 HSD17B2 WWTR1 SCO2 TG PIK3CG CYP19A1 HNF4A SCYL1 SMARCB1 MYCN PEG10 CRP CD4 PRDM2 DOK2 LATS2 PMAIP1 KCTD10 NAA80 AXL HGF FOXO3 VEGFB KLF5
PDGFA CALR KLF17 GPNMB NKX2-5 DOCK1 PTAFR LTB4R2 CTTN CSF3R PTHLH NTN1 MEN1 RB1 RGS16 HCST BDNF RET NOTCH2 SDC2 IGF2BP2 MYH9 GNGT1 VPS52 ATP2A2
MIR21 DDIT4 CDKN2B LAMB3 CCNA1 MIR22 PLA2G4A SMYD3 SH3PXD2A RALA SPHK2 CEBPB MMP1 EIF2A PLCG1 ARHGDIB NEK11 GRK2 TTLL5 CNBP GATA1 CHRNA1 E2F2 AMBN MMP14
TLR4 LRRK2 CYBA PHF8 PLCB1 PRKACA EMD LUCAT1 RUNX2 EPHB4 PLAUR RPS6KA5 BCL2L2 RHOA SLC6A3 EZH2 ADAM9 IFT54 PPIA ESRRA PYCARD ODC1 NME2 PPARGC1A PLCB3
MKKS BAG1 NANOG BMI1 KITLG CDKN2C TYK2 PRKCD FLG VDR EIF4EBP1 CPT1A RBBP8 CDKN1C GABPB1 MIR124-1 DUX4 DEFB103B GH1 KIT SET IRS1 PAX6 SACK1A MT2A
PAK2 PHLPP2 P2RX7 NCF1 IL10 IL22 HSPA8 CD5 GPR143 SP1 SOX2 YWHAG EEF2K KPNA2 SMN2 KCNQ2 CDC42 NANOS1 TRPC6 ZAP70 MPO OPRM1 MAP1LC3A ABO ERCC1
PTPRJ IRF7 PTPRD GADD45A PTGER4 BLNK CREBBP YWHAQ CADM1 TAC4 PIK3CA HOXA1 HCK GATA3 PTGS2 HSPB1 TRPV1 SRSF9 PTGER2 GSN NDRG1 CEBPA HERC1 SIK2 RPRD1A
MAPK13 ARF1 GRB2 BCL2 STMN1 SQSTM1 TRPV6 VASP EHF ESR1 POU1F1 PRIMPOL MAP3K20 ABCG2 RND1 PAWR FTO ARHGEF2 ENTPD2 PRKRA MID1 TICAM1 PPP1R1B SOS1 ADIPOR2
ARHGEF7 HR ADAMTS12 SRSF4 F3 LYN TACR1 NR1H4 PSENEN HNRNPA2B1 HBEGF PINK1 PTPN11 CDKN1B P2RY12 MARK2 SESN2 PACSIN2 FILIP1L ERG ERP44 SLC9A1 SCGB1A1 ADIPOR1 TRIM28
FAM89B TRIM25 FKBP1B HCAR2 RIPK1 RPS12 ATR CASP10 TAL1 DSTYK INSR WNT5A TOB2 ABCG1 EPCAM SOX4 MMP7 DBF4 PRKD2 ARID3A CXCL12 SOSTDC1 TRPV4 CUX1 RAP1A
CNTN1 CCN6 GNRH1 ARNT DBH CEACAM1 NTRK1 MEF2C NOD1 TAF9 EIF2AK3 LIMK1 GSK3A SLC2A3 STING1 EGLN3 PRKD1 RAB11FIP2 CRABP2 WLS FLI1 CD40 APEX1 APBB2 IL34
EGR3 ATP5F1C MIR218-1 WIPF2 TP53INP2 JAK1 EDNRA TUBB3 MAP2K6 APOH RETN RPA1 SVIL TMEM88 DUOX1 SLC8A1 RASA1 FERMT3 FCGR3A MTOR TSC1 USB1 SHOX MXI1 DLG4
CCDC50 SSH1 TRAF3 KDR SLC10A2 RTEL1 FOXP3 TRAF2 NRP1 LSP1 ARHGEF11 PRKCA MIR451A DAPK1 BSG ZBTB49 FBP1 RAD50 PIN1 NOX4 EGFR CYB5R3 EZR ATM TXN
FYN BMP2 TP63 TARDBP MEPE RUNX3 SPHK1 ADIPOQ NPAT KCNN4 MST1 FSHB PREX1 PARD6A MAP2K2 BCCIP HRH1 CYB5A SOX10 HNRNPL COPS5 PRKCI DUSP1 DEFA1 SOCS6
PTPRF APC GNAI3 RPS6KB2 EPAS1 TP53I11 GFI1B RYK DUSP4 RPS6KA1 H19 HAS2 APAF1 CLU CDKN2A DUX4L1 KLB TBX5 DSG4 DDIT4L MIR143 DDX17 ABL1 PPARA GRK6
EHD1 OXSR1 TSLP L1CAM SST ACVRL1 TEAD1 PGR HNRNPH2 TBK1 NRF1 LMNA CCNE1 IL6 SLC1A1 PTPRG MIR373 FLT3 KCNS3 ARHGAP33 BCR PTGER3 NAA50 VENTX CHN2
MMP3 NCR3 FUS PHLPP1 RPTOR GNA11 MIR133B TERF2 SPRY2 DDR1 BMPR1A ROR2 RAC3 CARM1 HIF1A GBP1 CD2 DEFA3 IDO1 HNRNPUL1 MIR99A TMBIM6 SIRT1 PLCG2 MSX2
BRCA2 ERCC4 PVT1 P2RY2 POU5F1 COL3A1 MIR375 AIFM3 CXCR2 KCNQ3 SLC26A4 PRDM1 NFKB2 EGLN1 CTNND1 USP34 PTH1R ZIC1 ARAP2 STAT1 PHB1 PLSCR3 WAS ETV1 CGA
ZEB2 SMC1A PIK3C3 ZEB1 PTPRO ICMT CXCR4 CASP1 H1-4 IER3 CAV1 SGK1 XRN2 ARHGAP35 FOXM1 MTAP TFF2 BTK PAK1 DIAPH1 ALB TGFB1 GHR SAA1 TP73
VCAN RHPN2 CD1D PNOC HSPA7 TRIP6 TF NFKB1 TCF3 CRHR1 DDIT3 MCPH1 TLR9 SERPINE2 MAX MAP3K5 CSF3 FLT3LG SNAI1 KEAP1 WNT16 PSMD10 LIPH RASSF1 GJA1
MITF GDF2 PTPRB MUC1 PPARD OVOL2 IFNG BBS9 RAP1B CD69 PIM2 FGF7 TSR1 FOSB EGR2 PXN CNR2 PROCR MIR15A PTGER1 FOSL2 HBA2 DDB1 AKT3 KIF11
TAB2 TRPM2 HPGD SELP VPS54 FOXO1 RHBDD1 NTS GIT1 CSF1 RELB GULP1 TIMP4 GLI1 CCN2 MYD88 NMI MDM2 MTF1 PLD2 NUAK1 ZDHHC5 ITGB2 PPARG ULK1
PTPA CDK16 LEPR HPCA FZD4 SUMO2 CDKN1A RUNX1 GAS1 CD244 PAK6 TIPIN AIRIM TIMP2 ERBB2 UNC5B TNFRSF10A HOXA4 CDK11A EIF6 PMEL PGF RPS6KB1 BIRC5 MIRLET7B
GRIN2A UCP2 RICTOR TOP2A RADIL TMEM8B TGFBI CCND2 MAPK8 TSC2 PTK6 TNS4 DOK1 GRIA3 COL4A1 PSTPIP1 TNF OCRL SHC4 TNFSF12 IL6R CALCOCO2 TEK ERRFI1 SMURF2
S100A2 NFYB SOCS1 STAT5A FAS NPM1 THBD ROBO1 SIX1 DRD2 TRPM4 KMT2A LRP6 OGT PTK2 PKN1 TRAF1 F2 YBX1 BAX LOX CHEK2 SYK LHX2 USP18
DAPP1 BRAF HSP90B1 PTCH1 MIR181B1 PDGFRB MAVS NR4A2 AKT2 RANBP9 MIR106A DCAF1 CXCL1 CNKSR1 MC5R RPSA PRKAR1A GRAP2 ADRB2 SH3BP2 MIR663A GCK ADAM17 ERBB4 ITGB3
HOXA5 IRAK1 CTSC POLL ARHGEF1 HLA-DRB1 LIMK2 PTEN PEX5 GRB14 ERBB3 EHMT2 GTF2I CAPN2 BRCA1 SSB NR1I2 DNM2 TGM2 NHERF1 EPOR CASP8 TAB1 IL6ST AEN
TCF7L2 FARP2 IFNB1 WASF1 LGALS1 TRPC3 S100A8 NME1 MAPT MTMR2 PLAT EDARADD DCN ITGB1 CXCL10 SLC8A2 SCN5A LGALS8 CTNNA1 HSF1 IL13 CPSF3 CKAP5 HEY2 LHX3
SPIN1 SERPINE1 CPSF1 PMEPA1 CBS ZDHHC6 LMAN1 SH3BP1 SEC14L1 HLF NBN CHRNA5 IGFBP2 ETS1 CLECL1 TARBP2 STEAP3 XIAP RNF144B ITGAM GNA13 MIR34A JAKMIP1 PLD1 NGFR
CSPG4 CR1 CDH1 RND3 RPS3 SREK1 MIR200B SLC12A2 NEWENTRY KRT10 ASCL1 CD40LG RHEB MAPK7 S100A4 FGFR4 BUB1 CYSLTR1 ELN CIP2A BCL2L14 JUN DLK1 AP1S3 POLR2M
SPP1 TRIB2 SMN1 FOXO4 LYPLA1 MIR210 ATF2 SSBP1 GLRA1 RAC1 WT1 SPRY4 JUP BCL2L1 ITGAL IL27 SIGLEC14 PLK1 MAPK11 PA2G4 ADD2 RELA PCBP3 FANCD2 GPI
IL17A NOS3 XBP1 MAF ARHGEF12 STMN2 MET TNFRSF11A ACAP1 MYCT1 CTSD TAF1 SIRT3 BIRC7 NEK2 ALK EGF IRF3 MIRLET7C PDE5A DRD4 FN1 ITK GABARAP FLT1
ERN1 SMAD2 SYNE1 TAF15 ALG6 CCL17 ATF4 TPM1 PPP2R1B MGAT1 SIK3 ISL1 DGKZ FHIT PIM1 ADRB1 GAB1 ZNF24 ALOX12 SNCA AKT1S1 CDH5 IGF1R WEE1 TBX21
TRPS1 CERT1 RARA MIR223 SP3 MARCKS IRF1 SNAI2 TP53 MACF1 EIF4ENIF1 AGER CSNK1D B2M RAB35 GNA12 CCN1 THBS1 MEIS1 STAP2 HRAS PRPF39 ITGA6 VAV1 MCL1
RIGI MIR101-1 CD2AP F2RL1 MLKL GNAI1 DPT NR4A3 LGALS9 SMAD3 YY1AP1 ARHGEF17 CREB3L4 RIPK2 ANXA2 PLXND1 PTK2B CSNK1E ZBTB7A MRE11 PLP1 MIR133A1 DOK3 IL33 TLR8
CFH NOTCH1 BGN CMYA5 MBNL1 PITX2 IL7R KMT5A NR3C2 NFATC2 FLCN RIT2 APBB1IP PKP2 VCAM1 PTP4A3 GHSR CCKBR MGAT5 LCK MC1R CHRNA7 DKKL1 ELAVL1 MPDZ
GNL3 CXCL13 STK3 NPC1 IRAK2 SHH EGR1 GAS6 CHD7 TFF3 CARD11 SRC ITGA1 CASP9 KRAS FCGR2A CAMK2D CYTIP MDC1 DHX15 BECN1 SSX1 ITGA2B MAPK1 WDR72
CD28 ITGA5 AQP4 KAT2B EPO KCNIP3 RUSC1 BMP7 MAP3K8 SHBG NNAT DMD MST1R CAMK2G CSK S100A9 IFIH1 SRF ABCA1 HVCN1 RAD9A GNAQ KSR1 PPP2R2A TIMP1
MAP3K11 IGF2 PARP1 LRIG1

Set: downstream
